Organism: Homo sapiens
Source: Enrichr library Rare Diseases AutoRIF ARCHS4 Predictions
Set type: genes associated with a disease
Resource: https://amp.pharm.mssm.edu/geneshot/

Genes (200):
ZDHHC5 EPHA2 CLTB KRT6A CWH43 ALOXE3 POF1B IGFL3 BNC1 MYOF EPS8L2 MAP3K6 LCE2B RARG SEMA3F ANXA8 PKP3 ALOX12B COL17A1 ESRP1 SERPINB13 MYO1B LCE1F LSR GIPC1
ZNF750 ITGA6 ITGB4 MICALL1 PHLDA3 CLDN1 ACTN4 KRT2 IL36RN SNX33 FZD6 FERMT1 KLK5 PPP1R13L DSP KRT17 CEP170B DSC3 RAB25 SBSN DSG3 EVPL NECTIN4 KPRP GPR87
CDH3 HAS3 LAMC2 AQP3 KRT75 DSC2 WFDC5 ADGRF4 CSTA SERPINB12 NOTCH3 IRS1 PNLIPRP3 SFN FBLIM1 ITGB6 FLG GJB6 RIPK4 FAT2 TP63 CDH1 CRYBG2 TMEM63B ALS2CL
GPC1 KPLCE CAPNS2 KRT16 LAMB3 PGLYRP3 FOXN1 PSAPL1 KRT6B MYO1C FLG2 LAMA3 EPS8L1 PTGFRN CALML5 PTHLH SERPINB5 AJUBA DSC1 TGM1 NHSL3 C1orf116 LORICRIN PPL IVL
KRT6C TNS4 ITGA2 FGFBP1 CD9 CBLC SPINK5 KRT10 JUP LGALS7 NECTIN1 IRF6 CDC42BPG SACK1B CDSN LIMA1 DMKN AHNAK2 KCTD11 ESRP2 ARHGEF5 ITPKC C22orf23 RHOD S100A14
ABCA12 DSG1 FLNB GJB2 LCE2D S100A16 NCCRP1 GNG12 KRT15 KLF5 KRT77 F3 PTPRF CALML3 IFFO2 PKP1 SPINT1 SDC1 IL20RB CNOT12 LGALS7B LCE2C DUOXA1 CTNND1 BAIAP2L1
KLK7 PLCH2 NIBAN2 EPPK1 IRX4 CLCA2 PERP COL7A1 LY6G6C KRT1 CTNNA1 SDC4 LCE1A AMOTL1 CASP14 TACSTD2 SACK1H SERPINA12 TINAGL1 LY6D ASPRV1 TRIM29 PTPRK LYPD3 ITGA3
CAPN1 CELSR1 ANXA8L1 EPHB4 ADAM15 SACK1G CPA4 KRTDAP CDC42BPB GJB4 LAD1 KRT14 SERINC2 GJB3 HR CD109 LCE1C SHC1 GRHL3 KRT5 CERS3 GJB5 DSG2 SPRR1B MMP10

Set: Ectrodactyly and ectodermal dysplasia without cleft lip/palate
